Organism: Homo sapiens
Source: Harmonizome dataset GO Biological Process Annotations 2015
Set type: biological process

Genes (17):
- ATF5 (activating transcription factor 5)
- ATG7 (autophagy related 7)
- ATP7A (ATPase copper transporting alpha)
- FGF8 (fibroblast growth factor 8)
- FGFR2 (fibroblast growth factor receptor 2)
- GBX2 (gastrulation brain homeobox 2)
- GNAQ (G protein subunit alpha q)
- LHX8 (LIM homeobox 8)
- OGDH (oxoglutarate dehydrogenase)
- PLXNA3 (plexin A3)
- RAPGEF2 (Rap guanine nucleotide exchange factor 2)
- ROBO2 (roundabout guidance receptor 2)
- SALL3 (spalt like transcription factor 3)
- SOX1 (SRY-box transcription factor 1)
- TFAP2A (transcription factor AP-2 alpha)
- UQCRQ (ubiquinol-cytochrome c reductase complex III subunit VII)
- WNT5A (Wnt family member 5A)

Set: forebrain neuron development
The process whose specific outcome is the progression of a neuron that resides in the forebrain, from its initial commitment to its fate, to the fully functional differentiated cell. (Gene Ontology, GO_0021884)
Link: http://amigo.geneontology.org/amigo/term/GO:0021884
